# 4-hydroxy-3-methoxy-5-polyprenylbenzoate decarboxylase activity

Organism: Caenorhabditis elegans
Source: Gene Ontology annotations
Aspect: molecular function
Evidence codes: IBA biological aspect of ancestor; IEA electronic annotation

Catalysis of the reaction: a 4-hydroxy-3-methoxy-5-(all-trans-polyprenyl)benzoate + H+ = a 2-methoxy-6-(all-trans-polyprenyl)phenol + CO2.

Genes annotated directly (1):
- coq-4 (Ubiquinone biosynthesis protein coq-4, mitochondrial): enables, IEA; IBA

Identifier: GO:0120539
Parent terms: is a carboxy-lyase activity
